activated T cell proliferation
Macaca mulatta, Gene Ontology annotations

The expansion of a T cell population following activation by an antigenic stimulus.

Identifier: GO:0050798
Synonyms: activated T lymphocyte proliferation; activated T-cell proliferation; activated T-lymphocyte proliferation; proliferation of activated T cells
Parent terms: is a T cell proliferation
Aspect: biological process
Evidence codes: IEA electronic annotation

Genes annotated directly (1):
- LOC697527 (butyrophilin subfamily 2 member A1-like): involved in, IEA
